GO term: UDP-glucose transmembrane transporter activity
Species: Gallus gallus
Database: Gene Ontology annotations
Description: Enables the transfer of a UDP-glucose from one side of a membrane to the other. UDP-glucose is a substance composed of glucose in glycosidic linkage with uridine diphosphate.
Identifier: GO:0005460
Parent terms: is a pyrimidine nucleotide-sugar transmembrane transporter activity
Aspect: molecular function
Evidence codes: IBA biological aspect of ancestor; IEA electronic annotation

Genes annotated directly (2):
- SLC35B1 (solute carrier family 35 member B1): enables, IBA
- SLC35D3 (solute carrier family 35 member D3): enables, IEA
